Set: LS123
Species: Homo sapiens
Database: Harmonizome dataset CCLE Cell Line Gene Expression Profiles
Set type: cell line
Association: gene-cell line associations by differential expression of gene across cell lines
Measurement: gene expression by microarray

High expression (205):
BTG4 CST5 CLTRN KRTAP3-1 VPS35 C4BPB HERC6 LGR6 IFNL1 LOC100506929 IFNL2 RSAD2 RIGI PABIR2 DNAH3 ORC6 OAS3 GNGT1 RNF39 EDAR SLC2A3 GABARAPL1 PLSCR1 DDX60L CDC42BPA
KRTAP4-12 EPSTI1 LY6G6C SH3RF2 MYADM LOC100506431 FMR1 MX2 HOXB8 KDM6A FOXJ2 KLC3 OASL DNAJA2 PABIR3 PDE12 MYD88 KLK6 SIK2 OR2B6 IFIH1 RGS7 FLJ21369 TMEM87B IRF7
ISG15 MUC4 CMPK2 DDX60 UCA1 PRRG1 TMEM123 LOC440434 PSG11 NEDD9 KLK5 ZSCAN12P1 PARP9 IL1R2 LRRN1 KLK10 PANX1 JRKL IL36RN SPOCK2 PARP14 NETO2 KISS1 UBE2A HPGD
DNAH12 ZNF514 SNRPD1 EGFLAM-AS2 XPA NT5DC4 FBXL3 UBE2L6 ZNFX1 ZNF185 ACE2 MBOAT7 ANO1 GREB1L UPK2 TDRD7 DCUN1D3 BMP15 CCL5 SLC15A3 TCHH SAMD9 LONP2 NUDT15 H2BC12
SH3TC2 SLC6A20 MYH15 SAMHD1 FAM201A PIH1D2 IFIT2 EXPH5 EPB41L1 MOSPD1 MUC16 OAS2 RAB5A ITPKC ZFP28 SAV1 ZBP1 ALPP TLE1 H2BC10 C6orf15 H4C8 GAST S100A11 LOC100268168
IL1RAPL1 H2BC7 UBE2D1 MAOA CDIPT DIAPH3 CHORDC1 ZNF571 RTP4 ETV7 IL20RA TH NFAT5 TMEM52B ATG9B ZNF749 ZNF765 HSPH1 IFI6 JPH2 DAPK1-IT1 H2BC6 TSLIG2 TBC1D10B SHISA5
MTM1 DTX3L RMC1 CTDSPL YAP1 POU2F3 PPP2R1B SLC25A25 H2BC9 VGLL1 SCN5A ZNF470 LYPD3 IFIT3 WFDC10B PCDH1 LOC100505478 STYK1 C8orf34 LOC389906 PICALM USP6NL ANO2 STX4 PCSK6
C1orf116 AKNAD1 SP100 OLR1 CACNG6 OSBPL3 RALA ATF7IP HLA-F ZC3HAV1 LOC100129104 ZNF574 IGFBP6 TRIM21 ZNF776 IFIT1 EIF5B TAB3 RAD50 ZNF600 RBMS2 GZMB N4BP1 H3C8 CLIC5
IFI27 ZNF506 ZNF430 CDSN RBM7

Low expression (170):
P2RY4, DROSHA, ZNF536, TOM1, C5orf22, ZNF407, OCIAD1, FMO3, RFTN2, SRP72, ZFR, MPV17, HMGB4, DCAKD, GMPR2, PNKP, SLAIN2, WDR91, LAMTOR4, OSTC, TTTY11, BBS4, TATDN3, ELP2, ADGRV1,
GPR26, PPFIA4, LINC00445, MPPE1, CCL24, LINC00494, CLTCL1, SULT2A1, NKX2-5, LINC02873, HADHA, OSGEPL1, PCBP1, SUCLG1, VN1R5, TIFA, METTL23, PASD1, OR2L13, ACO2, ARGLU1-DT, SDK1, NOA1, COX7A2L, HTR1E,
SGSM2, HEPH, SOX2, SLC26A1, SUCNR1, RNFT1, TBCD, COX7C, MAGEA4, ETFDH, KCTD7, PAGE1, NECAB3, IMMT, SUB1, GET1, KCTD2, MB, ATP5F1A, SEC24B, RDM1, AASDH, MRPS7, FRYL, UBE3D,
COIL, DCDC1, TRO, MSR1, LOC645321, RSPH14, COMMD8, PSRC1, MTIF2, MAPDA, NRG3, ZC3HC1, NSF, MFF, CDH12, SPAG16, NME3, C17orf58, POLR2B, MDH1, OR10C1, PREPL, HCRT, NBAS, MRPL53,
PCDH9, EPHA5, SIAH3, TBL1Y, MTMR12, CA5A, DNAJC4, OR6A2, PENK, GATB, TXN2, TBCE, IL33, SH3GL3, TMEM120B, MEOX2, GPR20, TPST2, CHST10, GNPTG, LOC100128176, LOC401134, FIBIN, BPGM, CCN5,
GAMT, HDHD2, ATP5MC2, RSAD1, ASB1, PNRC2, MRPS27, PLA2G12A, HAPLN2, LLGL1, ATP5PB, AQP5, PNKD, PEX2, PROP1, TANK, COL22A1, STK32C, RPRD1A, EGF, PIAS2, ACSS3, PUS10, CCDC88A, LOC100130691,
CXCR1, IFT122, ING5, LRWD1, SRP68, CATSPERD, WDR7, FBXL13, RACGAP1P1, CSH1, DVL2, TIMM21, CCL17, BCAS3, MTERF4, OR4N4, DISP1, HADHB, WDFY2, C1QTNF7
